regulation of B cell differentiation
Canis lupus familiaris, Gene Ontology annotations

Any process that modulates the frequency, rate or extent of B cell differentiation.

Identifier: GO:0045577
Synonyms: regulation of B lymphocyte differentiation; regulation of B-cell differentiation; regulation of B-lymphocyte differentiation
Parent terms: is a regulation of lymphocyte differentiation; is a regulation of B cell activation
Regulates: regulates B cell differentiation
Child terms with annotated genes: negative regulation of B cell differentiation (1); positive regulation of B cell differentiation (10); regulation of plasma cell differentiation (2)
Aspect: biological process
Evidence codes: IEA electronic annotation; ISS sequence or structural similarity

Genes annotated directly (1):
- TLR9 (toll like receptor 9): involved in, IEA; ISS

Genes annotated directly: involved in, IEA (4):
- IKZF3 (IKAROS family zinc finger 3)
- NFAM1 (NFAT activating protein with ITAM motif 1)
- SLAMF8 (SLAM family member 8)
- ZFP36L1 (ZFP36 ring finger protein like 1)

Further genes annotated to more specific terms (11):
PCID2, CD27, PPP2R3C, SPI1, SYK, XBP1, DDRGK1, ATP11C, INPP5D, SFRP1, MMP14
